GO term: autophagosome membrane
Species: Mus musculus
Database: Gene Ontology annotations
Description: The lipid bilayer surrounding an autophagosome, a double-membrane-bounded vesicle in which endogenous cellular material is sequestered.
Identifier: GO:0000421
Synonyms: autophagic vacuole membrane
Parent terms: is a vacuolar membrane; part of autophagosome
Child terms with annotated genes: amphisome membrane (10)
Aspect: cellular component
Evidence codes: IBA biological aspect of ancestor; IDA direct assay; IEA electronic annotation; ISO sequence orthology; ISS sequence or structural similarity

Genes annotated directly (27):
- Map1lc3a (microtubule-associated protein 1 light chain 3 alpha): is active in, IBA | located in, IDA (part of fibroblast) PMID:21220506; IEA; ISO
- Gabarap (gamma-aminobutyric acid receptor associated protein): is active in, IBA; ISO | located in, IEA; ISO
- Rab24 (RAB24, member RAS oncogene family): located in, IDA PMID:26325487; IEA
- Tex264 (testis expressed gene 264 ER-phagy receptor): is active in, IBA | located in, IDA PMID:31006538; IEA
- Rb1cc1 (RB1-inducible coiled-coil 1): located in, IDA PMID:31006538
- Atg4b (autophagy related 4B, cysteine peptidase): is active in, ISO
- Gabarapl2 (GABA type A receptor associated protein like 2): is active in, IBA; ISO | located in, IEA; ISO
- Vmp1 (vacuole membrane protein 1): located in, ISS; ISO
- Chmp4b (charged multivesicular body protein 4B): located in, ISO
- Gabarapl1 (GABA type A receptor associated protein like 1): is active in, IBA
- Ykt6 (YKT6 v-SNARE homolog (S. cerevisiae)): is active in, IBA
- Ulk1 (unc-51 like kinase 1): located in, ISO
- Rab2b (RAB2B, member RAS oncogene family): located in, IDA PMID:28063257; IEA
- Lamp2 (lysosomal-associated membrane protein 2): is active in, IBA | located in, IDA PMID:12221139; IEA
- Igtp (interferon gamma induced GTPase): is active in, ISO
- Wdfy3 (WD repeat and FYVE domain containing 3): located in, ISO PMID:15292400
- Atg16l1 (autophagy related 16 like 1): is active in, IBA; IEA; ISO | located in, IDA PMID:21220506; IEA
- Rubcnl (RUN and cysteine rich domain containing beclin 1 interacting protein like): is active in, IBA | located in, ISS; IEA; ISO
- Stx17 (syntaxin 17): is active in, IBA; ISO | located in, ISS; IEA; ISO
- Rpn2 (ribophorin II): located in, ISO
- Lamp1 (lysosomal-associated membrane protein 1): located in, IDA PMID:31006538; IEA
- Atg12 (autophagy related 12): is active in, IBA
- Tecpr1 (tectonin beta-propeller repeat containing 1): is active in, IBA | located in, ISS; IEA; ISO
- Irgm2 (immunity-related GTPase family M member 2): is active in, ISO
- Map1lc3b (microtubule-associated protein 1 light chain 3 beta): is active in, IBA; ISO | located in, IEA; ISO
- Irgm1 (immunity-related GTPase family M member 1): is active in, ISO | located in, IEA
- Rab2a (RAB2A, member RAS oncogene family): located in, IDA PMID:28063257; IEA

Genes annotated directly: located in, IEA (12):
Atg14 Atp13a2 Atp6ap2 Calcoco2 Mcoln3 Rab39b Rab7 Snap29 Sting1 Tm9sf1 Tmem150b Tmem74

Genes annotated directly: located in, IEA; ISO (12):
- Chmp1a (charged multivesicular body protein 1A)
- Chmp1b (charged multivesicular body protein 1B)
- Chmp2a (charged multivesicular body protein 2A)
- Chmp2b (charged multivesicular body protein 2B)
- Chmp3 (charged multivesicular body protein 3)
- Chmp4c (charged multivesicular body protein 4C)
- Chmp5 (charged multivesicular body protein 5)
- Chmp6 (charged multivesicular body protein 6)
- Chmp7 (charged multivesicular body protein 7)
- Prkd1 (protein kinase D1)
- Sh3glb1 (SH3-domain GRB2-like B1 (endophilin))
- Wipi1 (WD repeat domain, phosphoinositide interacting 1)

Genes annotated directly: located in, ISS; IEA; ISO (5):
Jmy, Uvrag, Rab30, Wdr81, Entpd4

Shown not to apply (1):
- Atg9a (autophagy related 9A): located in, ISO
